Organism: Rattus norvegicus
Source: Alliance of Genome Resources disease annotations
Evidence codes: IEA electronic annotation

Associated genes (2):
- Abcb6 (ATP binding cassette subfamily B member 6): implicated via orthology, IEA based on ABCB6 (Hsa)
- Sash1 (SAM and SH3 domain containing 1): implicated via orthology, IEA based on SASH1 (Hsa)

Disease: dyschromatosis universalis hereditaria
A pigmentation disease characterized by reticulate hyper- and hypo-pigmentated macules in a generalized distribution.
Identifier: DOID:0060304
Parent terms: is a pigmentation disease; is a Genetic Skin Diseases
